# Azoospermia

Organism: Homo sapiens
Source: Enrichr library Jensen DISEASES
Set type: genes associated with a disease
Resource: http://diseases.jensenlab.org/

Genes (95):
SPATC1 LRWD1 TEX15 SOHLH1 OR2W3 TTTY4 HSFY1 DCAF12L1 HSFY2 PEX10 NANOS1 CDY2A SPATA3 CCDC42 CRISP1 RBMY1F TEX13B RPS4Y2 TMEM95 HSA-MIR-202-5P CCDC73 GTSF1L PRYP4 DDX3Y MYRIP
POTEB NR0B1 DMRT1 TMEM270 C1orf56 TSPYL1 STPG2 TTTY13 RBMX TGIF2LY ZFY SRY PRMT6 CDY2B RBMY1D FHIP2A PABPC1L SOX5 SPATA22 USP9Y BPY2 SPATA25 RBMY1A1 CDY1B CAPN11
SPAG11A SPACA4 TM9SF2 SPAG11B QSER1 SEC14L2 GDF6 CDY1 TMEM225 BPY2C TSSK4 RHOXF2B TSSK6 DAZ2 SLC41A1 DAZ4 MTRR EDDM3B PRY2 KDM5D PRYP3 DEPDC7 EIF1AY TTTY9A SPATS1
DAZ3 HORMAD2 BPY2B SIRPG DEFB106B RBMY1J TCP11L1 RNASE10 ZFX EDDM3A TSSK3 DAZ1 BOLL DHRSX ART3 TDRD9 TGIF2LX PRY AMELY SBF1
